# CHST4

Organism: Homo sapiens
Source: miEAA, miRTarBase mature

microRNAs (10):
- hsa-miR-3145-5p
- hsa-miR-4646-5p
- hsa-miR-181a-2-3p
- hsa-miR-8059
- hsa-miR-204-3p
- hsa-miR-4471
- hsa-miR-6509-3p
- hsa-miR-1292-5p
- hsa-miR-26b-5p
- hsa-miR-5695
